# p92

Organism: Homo sapiens
Source: Enrichr library Jensen TISSUES
Set type: genes or proteins expressed in a tissue or cell type
Resource: http://tissues.jensenlab.org/

Genes (14):
- AKAP4 (A-kinase anchoring protein 4)
- AVIL (advillin)
- CDC34 (cell division cycle 34, ubiquitin conjugating enzyme)
- CHMP3 (charged multivesicular body protein 3)
- CHMP4A (charged multivesicular body protein 4A)
- CHMP6 (charged multivesicular body protein 6)
- CLNK (cytokine dependent hematopoietic cell linker)
- EXTL3 (exostosin like glycosyltransferase 3)
- IMMT (inner membrane mitochondrial protein)
- MSMO1 (methylsterol monooxygenase 1)
- NEDD4L (NEDD4 like E3 ubiquitin protein ligase)
- POLR2J (RNA polymerase II subunit J)
- PRPF40A (pre-mRNA processing factor 40A)
- PSMD14 (proteasome 26S subunit, non-ATPase 14)
